Organism: Bos taurus
Source: Gene Ontology annotations
Aspect: biological process
Evidence codes: IEA electronic annotation; ISS sequence or structural similarity

Genes annotated directly (1):
- MMACHC (metabolism of cobalamin associated C): involved in, IEA; ISS

Genes annotated directly: involved in, IEA (4):
- ALKBH4 (alkB homolog 4, lysine demethylase)
- HR (HR lysine demethylase and nuclear receptor corepressor)
- KDM3A (lysine demethylase 3A)
- KDM3B (lysine demethylase 3B)

Further genes annotated to more specific terms (6):
ALKBH1, ALKBH7, CYP1A2, CYP3A24, CYP3A28, JMJD6

GO term: demethylation
The process of removing one or more methyl groups from a molecule.
Identifier: GO:0070988
Parent terms: is a metabolic process
Child terms with annotated genes: oxidative demethylation (6)
